# guanylate cyclase activator activity

Organism: Macaca mulatta
Source: Gene Ontology annotations
Aspect: molecular function
Evidence codes: IBA biological aspect of ancestor; IEA electronic annotation

Binds to and increases the activity of guanylate cyclase.

Genes annotated directly (3):
- GUCA1A (guanylate cyclase activator 1A): enables, IEA
- GUCA2A (guanylate cyclase activator 2A): enables, IBA; IEA
- GUCA2B (guanylate cyclase activator 2B): enables, IBA; IEA

Further genes annotated to more specific terms (4):
A0A5F8AJB8, GUCA1B, GUCA1C, NCS1

Identifier: GO:0030250
Parent terms: is a cyclase activator activity; is a guanylate cyclase regulator activity
Child terms with annotated genes: calcium sensitive guanylate cyclase activator activity (5)
